Organism: Pseudomonas aeruginosa PAO1
Source: Gene Ontology annotations
Aspect: molecular function
Evidence codes: IBA biological aspect of ancestor; IEA electronic annotation

Genes annotated directly (1):
- murA: enables, IEA; IBA

GO term: UDP-N-acetylglucosamine 1-carboxyvinyltransferase activity
Catalysis of the reaction: phosphoenolpyruvate + UDP-N-acetyl-alpha-D-glucosamine = phosphate + UDP-N-acetyl-3-O-(1-carboxyvinyl)-D-glucosamine.
Identifier: GO:0008760
Parent terms: is a transferase activity, transferring alkyl or aryl (other than methyl) groups
